# cerebral cortex radially oriented cell migration

Organism: Homo sapiens
Source: Harmonizome dataset GO Biological Process Annotations
Set type: biological process
Association: gene-biological process associations from curated gene annotations
Measurement: association by literature curation

The migration of cells in the developing cerebral cortex in which cells move from the ventricular and/or subventricular zone toward the surface of the brain. (Gene Ontology, GO_0021799)

Genes (14):
MDGA1 LHX6 RAC1 NDEL1 FBXO45 POFUT3 POU3F2 GLI3 DIXDC1 DAB1 POU3F3 ADGRG1 RTN4 DISC1

Link: http://amigo.geneontology.org/amigo/term/GO:0021799
